# BMS363131

Organism: Homo sapiens
Source: Probes & Drugs

Targets (4):
- PRSS1 (serine protease 1): biochemical pActivity 5.24
- TPSAB1 (tryptase alpha/beta 1): biochemical pActivity 8.77
- TPSD1 (tryptase delta 1): biochemical pActivity 8.77
- TPSG1 (tryptase gamma 1): biochemical pActivity 8.77
